Relations of Homo sapiens MAGEA6 in curated interaction databases, through Pathway Commons

MAGEA6 interacts with ACOT7 (IntAct/BioGRID) [PMID 25416956, 32296183]; ACTN3 (IntAct/BioGRID) [PMID 32296183]; AFG3L2 (BioGRID) [PMID 33961781]; AKAP9 (IntAct/BioGRID) [PMID 25416956, 31515488]; ANKRD26P1 (IntAct/BioGRID) [PMID 25416956]; APOA4 (IntAct/BioGRID) [PMID 32296183]; ARFIP1 (IntAct/BioGRID) [PMID 32296183]; ARMC6 (IntAct) [PMID 17353931]; ARMT1 (IntAct) [PMID 17353931]; ATOSA (IntAct/BioGRID) [PMID 25416956]; ATP6V1C2 (IntAct) [PMID 26496610]; ATP6V1G1 (IntAct/BioGRID) [PMID 25416956]; ATPAF2 (IntAct/BioGRID) [PMID 21516116, 25416956, 25910212, 32296183]; ATXN10 (IntAct) [PMID 17353931]; AUP1 (IntAct) [PMID 17353931]; B2M (IntAct) [PMID 20064372]; BCL7B (IntAct/BioGRID) [PMID 25416956, 32296183]; BET1 (IntAct/BioGRID) [PMID 25416956]; BFSP2 (IntAct/BioGRID) [PMID 32296183]; BOLA3 (IntAct/BioGRID) [PMID 32296183]; C1orf216 (IntAct/BioGRID) [PMID 32296183]; CAMTA2 (IntAct/BioGRID) [PMID 32296183]; CBFA2T2 (IntAct/BioGRID) [PMID 32296183]; CCAR2 (IntAct/BioGRID) [PMID 17353931]; CCDC146 (IntAct/BioGRID) [PMID 25416956, 32296183].
MAGEA6 interacts with CCDC185 (IntAct/BioGRID) [PMID 32296183]; CCDC187 (BioGRID) [PMID 32296183]; CCDC24 (IntAct/BioGRID) [PMID 32296183]; CCDC47 (IntAct) [PMID 17353931]; COL4A6 (BioGRID) [PMID 32296183]; COPB2 (IntAct) [PMID 17353931]; CTF1 (IntAct/BioGRID) [PMID 25416956, 32296183]; CUL2 (IntAct) [PMID 17353931]; DCTN1 (IntAct) [PMID 17353931, 32814053]; DDOST (IntAct/BioGRID) [PMID 17353931]; DLGAP3 (IntAct/BioGRID) [PMID 32296183]; DLGAP4 (IntAct/BioGRID) [PMID 32296183]; DNAAF5 (IntAct/BioGRID) [PMID 17353931]; DNTTIP1 (IntAct/BioGRID) [PMID 32296183]; EIF4G1 (IntAct/BioGRID) [PMID 17353931]; EIF4G2 (IntAct/BioGRID) [PMID 17353931]; EIPR1 (IntAct) [PMID 17353931]; ELMOD3 (IntAct/BioGRID) [PMID 25416956]; EXOC5 (IntAct/BioGRID) [PMID 25416956, 32296183]; FRMPD1 (IntAct/BioGRID) [PMID 25416956]; GADD45GIP1 (IntAct/BioGRID) [PMID 32296183]; GCN1 (BioGRID) [PMID 17353931]; GCSH (IntAct/BioGRID) [PMID 32296183]; GFOD1 (IntAct/BioGRID) [PMID 25416956, 32296183]; GLS (IntAct) [PMID 17353931].
MAGEA6 interacts with GTF2I (IntAct) [PMID 17353931]; GTF3C3 (IntAct) [PMID 17353931]; HAUS1 (IntAct/BioGRID) [PMID 25416956]; HDAC1 (IntAct) [PMID 17353931]; HDLBP (IntAct/BioGRID) [PMID 17353931]; HELLS (IntAct) [PMID 17353931]; HLA-DRB4 (BioGRID) [PMID 12631591]; HNRNPM (IntAct/BioGRID) [PMID 32296183]; HSPB1 (IntAct) [PMID 17353931]; IMMT (IntAct) [PMID 17353931]; IQUB (IntAct/BioGRID) [PMID 25416956]; KIF27 (IntAct/BioGRID) [PMID 32296183]; KLHL38 (IntAct/BioGRID) [PMID 25416956, 32296183]; LCORL (IntAct/BioGRID) [PMID 25416956, 32296183]; LIN37 (IntAct/BioGRID) [PMID 25416956, 32296183]; LIN52 (IntAct/BioGRID) [PMID 32296183]; LRPPRC (IntAct/BioGRID) [PMID 17353931]; LSM2 (IntAct/BioGRID) [PMID 25416956, 32296183]; MAGEA11 (BioGRID) [PMID 28542476]; MAGEA3 (BioGRID) [PMID 31267705, 33961781]; MCM7 (BioGRID) [PMID 26871637]; MCRS1 (IntAct/BioGRID) [PMID 32296183]; MED21 (BioGRID) [PMID 26871637]; MID2 (IntAct/BioGRID) [PMID 32296183]; MIPOL1 (IntAct/BioGRID) [PMID 21516116, 25416956, 32296183].
MAGEA6 interacts with MORN3 (IntAct/BioGRID) [PMID 21516116, 25416956, 32296183]; MSGN1 (IntAct/BioGRID) [PMID 32296183]; NCK2 (IntAct/BioGRID) [PMID 25416956, 32296183]; NOSTRIN (IntAct/BioGRID) [PMID 32296183]; PCBD2 (IntAct/BioGRID) [PMID 32296183]; PDE4D (IntAct/BioGRID) [PMID 25416956]; POLD1 (IntAct) [PMID 17353931]; PPM1B (IntAct) [PMID 17353931]; RAB3GAP1 (IntAct) [PMID 17353931]; RASSF10 (IntAct/BioGRID) [PMID 32296183]; RASSF4 (IntAct/BioGRID) [PMID 25416956, 32296183]; RCOR3 (IntAct/BioGRID) [PMID 25416956, 32296183]; REX1BD (IntAct/BioGRID) [PMID 32296183]; RIOK3 (IntAct/BioGRID) [PMID 17353931]; RPAP1 (IntAct) [PMID 17353931]; RPL37A (IntAct/BioGRID) [PMID 25416956, 32296183]; RPN2 (IntAct) [PMID 17353931]; RUSC1 (IntAct/BioGRID) [PMID 32296183]; S100A14 (IntAct/BioGRID) [PMID 25416956]; S100A9 (IntAct/BioGRID) [PMID 32296183]; SBDS (IntAct) [PMID 17353931]; SEC63 (IntAct) [PMID 17353931]; SH2D4A (IntAct/BioGRID) [PMID 25416956, 32296183]; SMARCD1 (IntAct/BioGRID) [PMID 32296183]; SNAP47 (IntAct/BioGRID) [PMID 25416956].
MAGEA6 interacts with SNRNP40 (IntAct/BioGRID) [PMID 17353931]; SNRPA1 (IntAct) [PMID 17353931]; SNX4 (IntAct/BioGRID) [PMID 25416956]; SON (IntAct/BioGRID) [PMID 32296183]; SRPRB (IntAct) [PMID 17353931]; STAMBPL1 (IntAct/BioGRID) [PMID 25416956, 32296183]; STX5 (IntAct/BioGRID) [PMID 25416956]; SYMPK (IntAct) [PMID 17353931]; TRIM26 (IntAct/BioGRID) [PMID 21516116, 32296183]; TRIM28 (IntAct/BioGRID) [PMID 20864041]; TSPYL6 (IntAct/BioGRID) [PMID 32296183]; TULP3 (IntAct/BioGRID) [PMID 25416956, 31515488, 32296183]; TXNDC9 (IntAct/BioGRID) [PMID 21516116, 25416956]; VDAC3 (IntAct) [PMID 17353931]; XPO5 (IntAct/BioGRID) [PMID 17353931]; XRCC4 (IntAct/BioGRID) [PMID 32296183]; ZNF76 (IntAct/BioGRID) [PMID 32296183].